Adenylate cyclase inhibitory pathway
Homo sapiens, miEAA, miRPathDB Reactome mature

microRNAs (2):
- hsa-miR-99a-5p
- hsa-miR-3922-5p
